Organism: Canis lupus familiaris
Source: Gene Ontology annotations
Aspect: molecular function
Evidence codes: IEA electronic annotation

Genes annotated directly (1):
- TACR3: enables, IEA

GO term: neuromedin K receptor activity
Combining with neuromedin K, the peptide Asp-Met-His-Asp-Phe-Phe-Val-Gly-Leu-Met to initiate a change in cell activity.
Identifier: GO:0016498
Synonyms: neurokinin B receptor activity
Parent terms: is a tachykinin receptor activity
